GO term: male courtship behavior, proboscis-mediated licking
Species: Drosophila melanogaster
Database: Gene Ontology annotations
Description: The process during courtship where the male fly licks the genitalia of a stationary female fly with his proboscis. An example of this is found in Drosophila melanogaster.
Identifier: GO:0016546
Synonyms: male courtship behaviour, proboscis-mediated licking
Parent terms: is a male courtship behavior
Aspect: biological process
Evidence codes: IMP mutant phenotype

Genes annotated directly (1):
- 5-HT7 (5-hydroxytryptamine (serotonin) receptor 7): involved in, IMP PMID:21674056
